Organism: Drosophila melanogaster
Source: Gene Ontology annotations
Aspect: molecular function
Evidence codes: IBA biological aspect of ancestor; IDA direct assay; TAS traceable author statement

Genes annotated directly (1):
- Ccs: enables, IDA (has input Sod1) PMID:18948262; TAS PMID:28684721; IBA

GO term: superoxide dismutase copper chaperone activity
A copper chaperone activity that specifically delivers copper to the Cu-Zn superoxide dismutase, to activate superoxide dismutase activity.
Identifier: GO:0016532
Synonyms: superoxide dismutase copper carrier activity
Parent terms: is a copper chaperone activity
